GO term: negative regulation of formation of translation preinitiation complex
Species: Bos taurus
Database: Gene Ontology annotations
Description: Any process that stops, prevents or reduces the frequency, rate or extent of formation of translation preinitiation complex.
Identifier: GO:1901194
Synonyms: down regulation of formation of translation pre-initiation complex; down regulation of formation of translation preinitiation complex; down regulation of translation preinitiation complex assembly; down-regulation of formation of translation pre-initiation complex; down-regulation of formation of translation preinitiation complex; down-regulation of translation preinitiation complex assembly
Parent terms: is a negative regulation of protein-containing complex assembly; is a regulation of formation of translation preinitiation complex; is a negative regulation of cytoplasmic translational initiation
Regulates: negatively regulates formation of translation preinitiation complex
Aspect: biological process
Evidence codes: IEA electronic annotation; ISS sequence or structural similarity

Genes annotated directly (1):
- RPL13A (ribosomal protein L13a): involved in, ISS; IEA
